Set: Stomach Mucosal Layer Disruption
Species: Homo sapiens
Database: Enrichr library Elsevier Pathway Collection
Set type: genes taking part in a curated pathway
Resource: http://www.transgene.ru/disease-pathways/

Genes (10):
- UREA
- AlpB
- HPAA
- PRTC
- UREI
- UREB
- SABA
- HOPZ
- ALPA
- BABA
